Organism: Homo sapiens
Source: Harmonizome dataset Allen Brain Atlas Prenatal Human Brain Tissue Gene Expression Profiles
Set type: tissue
Association: gene-tissue associations by differential expression of gene across tissues
Measurement: gene expression by microarray

High expression (1643):
PPP1R27 LINC00158 PRKACA WFIKKN1 TAS2R41 CTAG2 IL1RN PPBPP1 DYTN SLC16A13 RNASE10 VAX2 DDX11L2 KHDC1L GRAP COG3 ZBTB22 ZNF77 SLC29A4P1 OR6K6 TMEM31 DHX35 SEMA6C USP30 ZP1
TSKS OR7C2 GGTLC1 AJAP1 NCR2 F8 ZBTB26 APOL1 EPSTI1 LARP1BP1 MCAT FXYD2 NLRP2 KRTAP5-8 ZNF513 ZNF639 FBXO34 NALCN PCDHGB7 LOC100129484 LOC100506282 HECA ACP7 DUSP13B IRX3
TRIM31 TNKS SPAM1 CDA SLC39A14 MIA2 GBGT1 LYLDT1 GPR37L1 LOC730183 CALCRL LINC00545 SLC5A8 CNOT6 DEFB135 PCDHGA9 ZBTB11 LINC00334 TMC2 OR1L3 SLAMF6 GPR183 SCARF1 SAMD10 CASZ1
HNRNPL ELAPOR1 SRARP ZNF496 WRNIP1 LILRA3 IGHMBP2 CACNG3 A4GNT ZBTB42 LINC00479 STKLD1 PCDHB1 ZNF727 UNKL SLC12A1 MAPK14 RIPK3 GPT SLC7A5 PTX3 QSOX1 ITPKC LDOC1 SH2D4A
ZSCAN32 C20orf141 MAGEB18 GIP TCHP SEMA3F SLC4A5 THAP9 PHF3 TCP10L METTL4 IL27 LINC00921 CCDC57 PDSS2 SMG8 NTN5 MCCD1 MTA2 LOC401021 PILRB DUX4L3 PLPP6 MFSD2A G6PD
XAB2 ADAMTS5 CNBD2 FAM217A C6orf47 KLHDC7B LRRC30 LINC01096 AMH TNP1 ZFAND4 CYTH3 MMP1 ATP6V0E2 OR10C1 SLC35E4 CYB561D2 SEC31B ZZZ3 FREY1 TMEM40 RIPPLY3 RPL26L1 URGCP SHANK2
MLXIPL SPPL2C PHOX2A LINC02880 FLVCR2 NOP14-AS1 FCGR3B STAB2 PADI6 ZNF692 C7orf25 SLC7A5P2 SCGB2A2 JPH2 SOX18 ACAP1 COL11A2 SLC25A53 LOC284926 SPATA31H1 FRMD8 PILRA OR5H6 SELENOO LOC283861
MYO1A ATP8B1 BARX1 SAXO5 MAB21L2 KRTAP4-1 ALS2CL GUCA2B CD276 GMNC EXOC6B FGFBP2 CCDC185 FAM90A12 ZACN NAA11 PSD4 TCIRG1 TSPO2 ATXN3L RNF19B NDUFB4 LOC100130357 LINC01260 CABP5
C20orf144 TAS2R19 ZNF503-AS1 BGN ZKSCAN7 AMOTL2 MYL5 SUPT6H UBN2 DHX30 RBM12B ZP2 INSL4 CCDC117 MYL9 VWA2 IL17RD STRA6 SARDH EMILIN1 SH2B3 MYEOV TOMM20L LTB4R HYOU1
PLXNB3 MYLK3 FAM13A-AS1 BSN SSX5 GPR150 CCSER1 CHRNA2 LOC645769 RPL29 ZNF688 TANGO2 ARSA LOC100129434 RPL26 SERPINB7 ZNF695 SLC38A5 ARX C3orf49 TTTY15 PNLDC1 LOC100129291 KRTAP4-6 HRCT1
FSTL3 MRGPRG-AS1 CNOT12 TXLNGY SPATA31J1 HYAL1 FAM218A TP53TG5 LIF FFAR2 SPRR3 FOXF2 ADGRF1 CBLC CXCR5 LOC440173 BEST4 ZNF839 G6PC2 ZNF112 ST20 ZNF768 FAM180A PDP1 RPS28
LCT IL3RA AKR1D1 ANO7 RPL29P2 GPHB5 CNOT4 TAB1 DIPK2B LRRC37A4P MIRLET7BHG ZNF202 OTUD7A DCTN4 DHX37 DSC1 TMEM25 VPS4B OTUD7B SBF1P1 GGT3P LCE3A GATA2 TMC3 RGP1
DNAJB3P SH3TC1 RPL23AP53 RPS15 MIDN RPS27A STXBP2 SULT1C2 HOXC5 P2RX2 KCNA2 LOC646670 MTG2 ADAM30 RUNX3 TTC36 OR10K1 RCVRN RGR CDSN C12orf57 RPL13AP5 FZR1 ZNF677 SNHG29
CROCCP3 CSAG1 CILP2 ZNF571 NUMBL SLC49A3 FLJ43681 CC2D1B HMG20A AQP9 GASK1A CSMD2 HOXA9 KRT25 LINC00482 LOC100129478 FOXQ1 CYP7B1 RCSD1 SPANXN3 WDR91 RB1 KRTAP9-3 SHANK2-AS3 LOC100288233
SMARCD2 SERPINA11 KCNE2 ZNF84 RPL36 CLPSL2 DCDC2B LOC389199 BAIAP2 GIMAP6 KIAA0087 CFAP57 GBP7 CD1B PSMD9 OR2T33 TAL1 MEF2D GPR45 LINC00608 GGCX LINC00663 RPL23AP32 GUCY2C STK40
KIAA0753 PRAP1 C19orf67 FCSK TAPBPL GLYCTK MAFA TENM4 ZNF76 SYN1 ZNF705D WNT2 ZNF668 TAAR8 PCDHGB5 SLC5A10 CICP26 TMEM185A CALML6 KRTAP9-4 LOC730268 MAGEA5P ZNF575 KANK2 SEMA4B
P2RY14 ARPIN MYOZ2 MAML3 LOC648771 MATN4 LIME1 POC5 SPATA9 SEPTIN12 ADORA2A PCK1 SSR4 IQCF5 RBM8A ST7-OT3 FLT4 BOK ZKSCAN2 HIVEP1 PSG11 C5AR1 ZFYVE1 DGAT1 ZAP70
CEACAM19 EME2 ELANE PRRG2 GJB7 CALML5 PERM1 RPL18AP3 C16orf96 TMEM43 LINC00474 HOXD11 GALNTL6 TRIM50 GSDMD GRM2 TRPC6 ZNF304 PSPN SIGLEC5 SRY ZNF461 ZNF705A RPL21 BLNK
ANKRD53 ZFAS1 BORCS6 HTR3D BRICD5 ANKRD22 XIRP1 INF2 GPRC5A BCORP1 OR4F3 RSPH6A GAFA3 CPT1A PDZRN3 OR2W3 GLTPD2 SLC26A10P MED23 CSN3 CNR2 LRRC3C PRCD ARHGAP42 TECTB
CHPF CASP3 ELK4 ADRA2C INTS2 PCDHB12 ZNF683 ZBTB7A ATP10D LOC391322 PROKR1 OR51F1 EVA1B LINC02914 ADGB CSH1 CD96 CXXC1 MRPL48 LOC393078 PI4K2A LRRC4B HAO2 P2RX3 LCE3D
GPR82 KRTAP12-4 SAG ADAM32 HMGB3P22 ST8SIA6 TCOF1 STK32A ZNF621 EPN3 TMEM140 ANO9 PRR35 PRICKLE4 ASTN1 RPL12 RPS29 DOLK LOC388849 RPL21P44 TCF23 MLPH SOBP SNED1 HTR2B
LOC90246 TRIM40 OR51Q1 VCY GBP4 PTRHD1 NOXA1 LY6D LOC100128816 ZNF703 ITGB3 GSTA5 RPL34 EPC2 PLEK2 AKR1C6P HDAC7 AMN ITLN2 EVI2A ZNF30 HOOK2 NFATC4 GPR84 RNF215
FOXF1 MZF1 FXYD5 SEPTIN4 MYL10 CNNM4 FBXO10 AMBP KCNRG OR2M1P ZMIZ1 TBXA2R FGF8 POM121L12 CSH2 HMGXB4 PIEZO2 IL36RN GCSAM ASTE1 ZFY PUS10 FLCN NKX2-8 IQSEC3P3
OC90 JADE2 TOGARAM2 RPL13AP6 OR52K2 SMU1 CIB3 SRMS MAZ ZFR2 VHRT DCAF12 ENG ZNF573 PLXNA2 STARD8 LMTK2 GID4 HDAC2 SLC26A1 CAPN11 TAS1R1 HPSE2 PRM1 SPAG4
OR4D11 RELA KRTAP17-1 ATXN1L ZBTB3 DLGAP3 ALX1 PCNX1 TCP10L3 RDH16 CLEC9A NLRP8 BCL6B TPD52L2 OR2W5 RPL35 FTL ATRIP SUPT5H TBX5 C2orf42 OR8B2 LZTS2 SYNPO2L APEX2
RPS24 UQCRHP2 PRRX2 TSR1 LRRC7 EDC4 MARCHF10 APOL2 PRTN3 ABCA8 DIP2C MYADM ZNF366 R3HDML MICAL1 FRG2 ADGRL4 ADAMTSL4-AS1 POGLUT1 LRRC63 GYPB RBM44 LOC284600 CYP4F2 CCN5
FBXO33 ARCN1 TOR1AIP2 ZNF548 GAB4 RIMKLA OR5D14 KRTAP19-6 KLK14 GTF2A1 SULT1A3 PGBD5 RPRD2 TBC1D29P RIMOC1 CBARP SF3B1 KRT85 PORCN SPATA2L DCLK3 NPR3 GORAB MYL12A RPL39
CACFD1 TBKBP1 ZBED11 ETS1 CMPK2 TNFRSF18 VPREB3 FOXD3 KRTAP19-7 ECSCR RFPL1 MAGEE2 MAP3K11 LINC02912 CLDN2 HGFAC HLA-F-AS1 HBE1 CCM2L CPA4 STING1 KLF14 ZSCAN26 SPATA25 C1orf54
PZP MEIOC RPL19 LCOR CRCT1 STAM LINC01089 ZNF678 AFAP1L1 C20orf204 OR5L2 GARIN1A PRRC2A ELOB INTS4P2 FLJ36848 C11ORF48 RPL32 CXorf65 SLC36A3 CLDN5 KANSL1L ZNF687 NEUROG3 RNF115
RPL23A PRP4K C1QTNF7 TCF7 GNAQ QRFP SMA4 RRM2 ATF6B SLC18A1 UTS2B TCF19 HCRTR1 IL18 CTSS WT1-AS ENPP6 PAQR5 SYTL2 SCGB1C1 CAPN14 LEAP2 FAM221B USP54 FAM234A
VWF KRTAP4-3 NXPE1 HBBP1 CCAR2 LPAR5 CAVIN1 DBX1 ALOX12B SLC22A25 MAP4K2 ACTL7A OR4F21 GNRH2 MMRN1 GFOD2 MTCP1 SAXO1 GPN2 GLIS1 APOH FAM47A RAB1B HBZ LRRC61
GSX1 GPR34 DNAL4 TMEM154 ZSCAN1 RAC3 FAM110D ZFP41 MYH3 NACA CYP2D6 RTN4RL2 PRKN LINC00896 PLEKHA2 NAT16 TAAR2 ANKS6 CCR9 MYH8 TRPC5OS CAVIN2 TFEB NCF1 SLC12A9
ODF4 SCX RPS10 RBPMS2 KIAA1958 BHLHA15 DGCR2 FLJ13224 ASCL1 PAQR6 LOC100129852 PYROXD1 H3C10 L3MBTL2 TLX3 CPSF7 SEPTIN7P9 DCAF1 EHF POU2AF2 CLEC12A CAMKK1 C5orf58 DUSP22 KCNAB1
ZC3H14 CYBB RPL13P5 LYL1 SUPT3H COBL CCDC186 JMJD7-PLA2G4B UAP1L1 APLNR ARRDC2 C1orf87 MGAT1 DCAF8 TUBGCP5 AKAP9 SPACA3 LOC100133131 CNFN SP2 BSPH1 PBLD SPDYC NR0B2 LOC100287430
KLRK1 DEFB119 ACKR4 MARF1 OTC ST6GALNAC1 FOXD2-AS1 TNS1 CCL22 PROSER3 MBOAT4 RFPL4B GOLGA2P7 CASKIN2 MZB1 PMPCB KRTAP10-10 RPS9 MAGEC1 LOC441528 C18orf15 SYDE1 TYK2 MISP RNASE1
CLEC4E ATP2A1 MFSD2B ZSWIM3 FAM138F OR2L2 CPLX3 LHFPL6 LOC554207 AQP2 ABCA7 FOXL2 ZNF16 CD48 SPATA12 AANAT LTC4S APLN S100G CEP152 TMEM209 TMPRSS2 SLTM MS4A1 SPINK7
HBA2 SCNN1G FILIP1L HCN2 PCDHGA3 UBA52 ZNF177 MYOD1 NRAP SI ATF7IP2 MESTIT1 MYRF-AS1 TMPRSS15 KCNAB3 RBM14 RHOB CDH4 PTGES2 NXF3 B3GAT1 MARVELD2 RTN4RL1 CDK18 ALPL
NUTM1 UTP14C GGT1 CNTFR-AS1 HSFY1 FOXK2 SPATA31E1 PCSK4 LOC401480 ZNF846 LMBRD2 TEKT3 ARHGEF5 C9 MYO1G HAO1 PHF12 SNAI1 PCDHB17P WFDC13 RAB5A SEMA3B LIN54 FTMT UTS2R
RNASE9 TCHH MYH15 FOXC2 RPL3L TNF KCNJ5-AS1 HUS1B LOC93622 LRRC41 CYP11B2 SOWAHB LOC79160 GDNF OR6K3 RPS5 LIN37 GPSM3 MYO1H CLDN9 FOXN3-AS2 SMARCAL1 RAMP2 PPP3CA-DT TMEM71
TYRP1 TBX19 VENTXP1 ABRA RPS11 RPL30 HBA1 RANBP9 H2AJ TM4SF1 LHX3 GARIN1B RBP3 DNAJB8 GZMM DEFB107B MB21D2 PTPN21 MC4R PUS3 LOC439951 LOC441728 FGFRL1 USP42 NR5A2
EIF3K SLC47A2 CFAP20DC PEAR1 LY86 OR4C45 KPLCE LOC440292 NFAM1 CD84 ZNF512 KRTAP9-2 C3P1 PHETA2 CD248 LOC114224 SV2B APBA1 BMPER BEST3 RPS17 PLA2G4F RIPK1 ADRA2A ABHD16B
TENT5B CEACAM16 LINC01205 MYO19 RPS19 GPR15LG IFNG HOXA7 PDK2 TBCC WAS FOXI3 OR8I2 HID1 LGSN RPL17P50 ZNF660 PDK1 METTL13 ATXN7L2 LINC02915 PLCL1 CASC3 TPSD1 WDR43
CYTOR PECAM1 IL15RA SLC22A23 ALAS2 STX1B METTL2A SERPINB10 RAB11B LOC388242 DPP4 TEN1 ALX3 CCNJ PIP5K1B LINC02145 OR52B6 RUFY4 MRPL46 TGM3 SORBS2 NEMF HIC2 EBI3 ASXL1
ANP32CP SLC11A1 PTPN22 GTF3C1 ODAPH C5orf24 LINGO4 GK2 TNFSF13B RPS2P32 FAM225A DRC12 ANGPT4 TRIM15 CCNQP1 IDO1 LARGE2 C1orf220 TSSK3 MYO18A HBM OR11H6 ZBTB2 KRT17P5 ZSCAN25
PPFIBP2 ZNF502 SORL1 MMP10 CTBP1 STAP2 TSHR MIXL1 PCDHB11 HUWE1 ZNF638 MIP SYNPR DBH KRTAP5-1 EXOC6 NUP210L CFHR3 WBP2NL KRTAP5-10 CCDC87 TEF NXPH4 SS18 LOC644762
VGLL2 SPACA7 KDM4D BHLHE23 LEF1-AS1 DEFB130A RAB41 LINC01530 ZNF608 NEIL2 TSTD2 ACKR5 ISX ADAM28 KLF1 CRY2 OSBP VAMP2 OR8H1 SPMIP10 KLHDC7A FUT6 CRACR2A ITGB2 KIAA1217
CFAP53 CTAGE6 SIGLEC1 MUS81 LOC648987 ZNF398 KLHL18 RPS23 PRRX1 LOC100129831 CILK1 NOPCHAP1 PSMA8 RSPO1 HIPK2 SEZ6 COL20A1 MUC20 GMDS SERPINA3 REN DPY19L1 MYRF PFDN5 LINC01312
TAS2R9 ACTL7B CCRL2 ANKRD40CL MEIG1 P2RY4 DUOX2 LURAP1 UBAC1 OR10G4 TEX55 C9orf163 CCDC42 RPS26P11 VEGFD PLCD3 RPL28 ZFP30 CD79A GOLGA6C FLJ38379 CCDC17 RHPN1 GRINA FAM90A27P
CNTROB LOC100130171 SNX20 MIR4435-2HG PRPF8 BTF3 POU3F1 ORMDL3 RTL1 BMS1P4 NLRP11 ABCG2 REG4 PIK3R6 DMWD ZNF236 TTTY22 PLA1A GPRC5C PARD6G PRSS12 RPS18 FAR2P1 LCE5A CD300LD-AS1
FOXL1 HELB NDOR1 NAA15 SLC4A1 LOC401242 PDCD6IP H1-7 SIM2 MYPN LCE1E TDRG1 ZNF812P CXCR3 OR51M1 FGF19 MYO1F GMPPB CNN2 ZNF718 PWAR5 YTHDF2 PRSS30P PELI1 MMP15
CYB561A3 LGALS9B CLEC4D PIP4K2C SLC4A11 ITM2A NHLH2 PRR34 TPCN1 C17orf107 SPI1 ST8SIA5 ZNF252P-AS1 ZNF26 TYW5 SLC24A2 DCAF12L2 DOK2 UMPS HMX3 CASKIN1 KLK11 PLA2G15 CMAHP DYNLRB2
MUSK GATA5 OR7D2 GIPR PHC1 CARD16 GPIHBP1 ABCD2 GRIA3 CEACAM6 NHLRC4 BMP15 IL17REL FZD7 AJM1 MPL FRMD5 BAZ2A ESAM EQTN SCNM1 ZNF35 BCOR LOC729409 RPL31
POMGNT1 LEUTX LIN7C MGC12916 SPATA32 C10orf55 LYPD4 COL4A1 CRMA LMNTD2 TIGD7 KDR TMEM138 CDC42EP5 PAFAH2 RNF150 CLEC4A ARRDC4 CIDEA DGKQ ABI3BP TGM5 FCGR2A TMEM204 FAM157A
PPP1R10 LBX2-AS1 SRP14P1 KDM5D CD151 MRGPRE CSAG4 CARD18 GLIS2 WASHC2C LILRA6 FATE1 TRMT13 PLD4 GNAZ DDT LOC100132249 CYP11B1 C21orf91 CHRNB2 CELSR2 LINC00597 EPHA3 FBXW11 DIPK1B
TNS4 DNASE1L3 LOC100268168 TP73 COL7A1 WASH7P ANKRD33B SYT5 CLEC14A KPRP BRDT FMN1 ERVW-1 DCUN1D4 SOAT2 PROK2 DOCK3 INPP5D ALG12 FLJ38576 LOC401176 ABCA2 PVRIG EIF5AL1 LOC646050
SLC25A30 ZCCHC4 DUSP8P1 GPATCH11 PLEKHG7 GPR151 IL16 PLEKHG5 SLMAP OPA1 POU3F3 KLF16 HMGCS2 SNHG5 OR10H5 SPAG11B POM121L8P LHX6 FN3K MYMK TNFRSF10D ZNF239 LRIG2 GPR149 GNB3
APCDD1L RASGRF1 IFNL3 BTBD8 APCS FTH1 XYLB RPS10P7 SLC17A4 CLLU1 NUP188 DTX1 AGMO OR10G2 TGS1 ABCB4 SPANXN4 SMG1P7 UBL4B KRT1 WHR1B CECR2 OR5AC2 ANGEL1 KIR2DL4
ZC3H7B ARHGEF10 TBX3 GPR78 GTF2H3 PDE12 WDTC1 KCTD15 TEX29 CLPX FLJ20518 MGP REX1BD ESRRA ST3GAL4 TTTY21 EN1 FREM3 OSM ADGRF2P ARID1B IL10RB LRIT2 MYB NAIP
LRRC55 SERPINB13 MAN1A2 UXT RPL10L INSC RUNDC1 TMC1 DPRX LSR FRMD7 SLC22A7 ERICH1 CNBD1 ZNF394 GMFG RICTOR ZNF750 CD1E MPEG1 HIF3A LRRC70 SLC30A1 RASIP1 PPP1R3C
PRKCQ KRT14 NAALAD2 PANK4 SST FIS1 SERPINB4 TM4SF18 ZSWIM1 PAPOLG ZSWIM5 SLC30A7 SIGLEC14 FUT7 LCK BMP3 RP1L1 EPHA8 PIP ACTN4 FHIP1B PCDHB3 INSM1 FOXC1 LOC646903
ECT2L CHRNB3 CD68 ULBP1 SCRT2 ECSIT MOGAT2 ATP9A ITGB6 ANKRD36C ACE2 IGF2BP2 NOS1AP RPL35A PRDM12 SLC15A3 ESCO1 KRT76 MMP12 RAP1GAP2 GPR176 LINC02909 SLC2A1 LUZP4 SOCS4
TRIM26 ITIH5 RPL23 CLRN3 SUGP1 ADGRF4 LNPEP PTBP2 TTC28 ADH1A GJA8 ACER1 SLCO1B1 LCN6 LOC646626 MARK1 AGR3 SLC25A29 MRPL41 MYSM1 BSND RPL38 DYSF RXRA OR10W1
RHBDL1 CC2D1A ZKSCAN8 AREG RPS2 TMEM89 RETNLB DEFB128 RNASE2CP MARK3 NCKAP1 PTPRB CYP26A1 RGL1 OR5A1 MAGEB1 TTLL5 TUBGCP6 OR6C75 HOXC6 UBR5 COL9A3 OR2L3 LOC643797 FGL1
GBA2 CLN6 CACNA1S VPS13B RPS13 FAM95C WBP1 TMPRSS7 IL21 OR5C1 GOLGA6L9 GALNT10 KRTAP13-1 NFE2 LGALS4 FLJ30679 DSPP SLC29A4 NKX6-3 SLC6A16 SNRPD2P1 SHE RGSL1 GPR119 CSAG3
RIPPLY2 ANP32D JCHAIN PPARD SERTM1 LINC00307 GGTLC2 ZNF627 PANX3 LIPI CA5A ADGRF5 KRT80 CCL24 APC2 PAPSS2 CRX CLUHP3 GBP1 TSPAN16 EIF1AY DOK7 TPT1P8 RPL37 RIMBP3
WNK2 GK3 ABCA9 KRT81 KIF21A VARS1 FAU TRAF6 LOC727983 OR13A1 ESM1 SHB VSIG2 AP2A1 KIRREL3-AS3 NPSR1 DIRC1 AHSP

Gene set: IZ in caudal midinferior temporal cortex (area TF)
